Organism: Homo sapiens
Source: Human Phenotype Ontology gene annotations

Genes with this phenotype in their diseases (1):
- CANT1 (calcium activated nucleotidase 1): Desbuquois dysplasia 1 (OMIM:251450, 5/25)

Phenotype: Toe hyperphalangy
Hyperphalangy is a digit morphology in which increased numbers of phalanges are arranged linearly within a toe. That is, there is an accessory phalanx that is arranged linearly with the other phalanges.
Identifier: HP:6000868
Parent terms: is a Abnormal toe phalanx morphology
